# graft-versus-host disease pathway

Organism: Rattus norvegicus
Source: Rat Genome Database Pathway Ontology annotations
Evidence codes: IEA electronic annotation

Graft-versus-host disease (GVHD) is a complication following transplantation of cells, tissues or organs from a genetically non-identical donor in which the donor T cells attack the host cells. Several pro-inflammatory pathways are activated as a result of damage in the host tissue induced by the procedure. GVHD is commonly associated with stem cell or bone marrow transplant.

Genes annotated directly: IEA from KEGG (57):
- RT1-N2 (RT1 class Ib, locus N2)
- Il6 (interleukin 6)
- RT1-Db1 (RT1 class II, locus Db1)
- RT1-CE10 (RT1 class I, locus CE10)
- RT1-CE2 (RT1 class I, locus CE2)
- RT1-M6-1 (RT1 class I, locus M6, gene 1)
- RT1-CE12 (RT1 class I, locus CE12)
- RT1-M1-4 (RT1 class I, locus M1, gene 4)
- Il2 (interleukin 2)
- Gzmb (granzyme B)
- Faslg (Fas ligand)
- RT1-Cl (RT1 class Ib, locus Cl)
- RT1-M4 (RT1 class Ib, locus M4)
- Il1a (interleukin 1 alpha)
- RT1-CE15 (RT1 class I, locus CE15)
- Klrc1 (killer cell lectin like receptor C1)
- Cd28 (Cd28 molecule)
- RT1-CE5 (RT1 class I, locus CE5)
- RT1-Ha (RT1 class II, locus Ha)
- RT1-Ba (RT1 class II, locus Ba)
- RT1-Da (RT1 class II, locus Da)
- RT1-Bb (RT1 class II, locus Bb)
- RT1-CE11 (RT1 class I, locus CE11)
- RT1-CE16 (RT1 class I, locus CE16)
- RT1-A3 (RT1 class I, locus A3)
- RT1-CE1 (RT1 class I, locus1)
- RT1-T24-1 (RT1 class I, locus T24, gene 1)
- Tnf (tumor necrosis factor)
- Klrd1 (killer cell lectin like receptor D1)
- RT1-M3-1 (RT1 class Ib, locus M3, gene 1)
- RT1-A2 (RT1 class Ia, locus A2)
- RT1-O1 (RT1 class Ib, locus O1)
- RT1-DMa (RT1 class II, locus DMa)
- RT1-CE3 (RT1 class I, locus CE3)
- RT1-A1 (RT1 class Ia, locus A1)
- Cd80 (Cd80 molecule)
- Il1b (interleukin 1 beta)
- RT1-M1-2 (RT1 class I, locus M1, gene 2)
- RT1-DOb (RT1 class II, locus DOb)
- RT1-N1 (RT1 class Ib, locus N1)
- RT1-T24-4 (RT1 class I, locus T24, gene 4)
- RT1-M10-ps1 (RT1 class I, locus M10, pseudogene 1)
- RT1-CE14 (RT1 class I, locus CE14)
- RT1-M2 (RT1 class Ib, locus M2)
- Prf1 (perforin 1)
- RT1-S3 (RT1 class Ib, locus S3)
- Fas (Fas cell surface death receptor)
- RT1-CE13 (RT1 class I, locus CE13)
- RT1-CE7 (RT1 class I, locus CE7)
- RT1-M6-2 (RT1 class I, locus M6, gene 2)
- RT1-T18 (RT1 class Ib, locus T18)
- RT1-CE4 (RT1 class I, locus CE4)
- RT1-DMb (RT1 class II, locus DMb)
- Cd86 (CD86 molecule)
- Ifng (interferon gamma)
- RT1-DOa (RT1 class II, locus DOa)
- RT1-N3 (RT1 class Ib, locus N3)

Identifier: PW:0001026
Synonyms: GVHD pathway
Parent terms: is a immune system disease pathway
